GSI-136
Homo sapiens, Probes & Drugs

Targets (5):
- APH1A (aph-1A gamma-secretase subunit): modulator
- APH1B (aph-1B gamma-secretase subunit): modulator
- NCSTN (nicastrin): modulator
- PSEN1 (presenilin 1): modulator
- PSENEN (presenilin enhancer, gamma-secretase subunit): modulator
